Term: primary polycythemia
Species: Homo sapiens
Database: DISEASES (Jensen lab), knowledge channel; confidence from 1 to 5
Description: A polycythemia that has material basis in factors intrinsic to red cell precursors.
Identifier: DOID:10780
Synonyms: familial erythrocytosis; familiar polycythemia; primary polycythemias
Parent terms: is a polycythemia
Child terms with annotated genes: polycythemia vera (2)

Genes annotated directly (2):
- BPGM (bisphosphoglycerate mutase): confidence 4, UniProtKB-KW
- EPO (erythropoietin): confidence 4, UniProtKB-KW

Genes annotated directly: confidence 5, MedlinePlus | confidence 4, UniProtKB-KW (4):
- EGLN1 (egl-9 family hypoxia inducible factor 1)
- EPAS1 (endothelial PAS domain protein 1)
- EPOR (erythropoietin receptor)
- VHL (von Hippel-Lindau tumor suppressor)

Further genes annotated to more specific terms (2):
- TET2 (tet methylcytosine dioxygenase 2)
- JAK2 (Janus kinase 2)
